fetal process involved in parturition
Danio rerio, Gene Ontology annotations

A reproductive process occurring in the fetus that results in birth.

Identifier: GO:0060138
Parent terms: is a multicellular organismal reproductive process; part of parturition; part of embryo development ending in birth or egg hatching
Aspect: biological process
Evidence codes: ISS sequence or structural similarity

Genes annotated directly (2):
- oxtra (oxytocin receptor a): involved in, ISS
- oxtrb (oxytocin receptor b): involved in, ISS
